B cell activation involved in immune response
Sus scrofa, Gene Ontology annotations

The change in morphology and behavior of a mature or immature B cell during an immune response, resulting from exposure to a mitogen, cytokine, chemokine, cellular ligand, or an antigen for which it is specific.

Identifier: GO:0002312
Parent terms: is a lymphocyte activation involved in immune response; is a B cell activation
Child terms with annotated genes: mature B cell differentiation involved in immune response (12); B cell proliferation involved in immune response (2); isotype switching (8)
Aspect: biological process
Evidence codes: IBA biological aspect of ancestor; IEA electronic annotation

Genes annotated directly (1):
- IFNB1 (interferon beta 1): involved in, IBA; IEA

Genes annotated directly: involved in, IBA (18):
IFN-DELTA-6, IFN-OMEGA-7, LOC100156936, IFN-ALPHA-8, GPR183, A0A4X1W6J7, LOC100155760, A0A8W4F7R3, P49879, IFN-ALPHA-10, IFN-ALPHA-15, IFN-OMEGA-5, IFN-OMEGA-2, LOC100737904, IFN-DELTA-2, A0A5G2QHB7, IFN-ALPHA-1, IFNE

Further genes annotated to more specific terms (20):
- SANBR (SANT and BTB domain regulator of CSR)
- MFNG (MFNG O-fucosylpeptide 3-beta-N-acetylglucosaminyltransferase)
- EXOSC3 (exosome component 3)
- PTK2B (protein tyrosine kinase 2 beta)
- GAPT (GRB2 binding adaptor protein, transmembrane)
- HSPD1 (heat shock protein family D (Hsp60) member 1)
- RNF8 (ring finger protein 8)
- IL21 (interleukin 21)
- PHF14 (PHD finger protein 14)
- DLL1 (delta like canonical Notch ligand 1)
- EXOSC6 (exosome component 6)
- BATF (basic leucine zipper ATF-like transcription factor)
- PCYT1A (phosphate cytidylyltransferase 1A, choline)
- ST3GAL1 (ST3 beta-galactoside alpha-2,3-sialyltransferase 1)
- CD19 (CD19 molecule)
- NFKBIZ (NFKB inhibitor zeta)
- LFNG (LFNG O-fucosylpeptide 3-beta-N-acetylglucosaminyltransferase)
- DOCK10 (dedicator of cytokinesis 10)
- POU2AF1 (POU class 2 homeobox associating factor 1)
- CDH17 (cadherin 17)
